Organism: Homo sapiens
Source: Enrichr library DisGeNET
Set type: genes associated with a disease
Resource: https://www.disgenet.org

Genes (15):
ALDH5A1, ATP1A3, CACNA1A, DBH, GCH1, GLRA1, GNAL, KMT2B, LRP2, MCF2L, PRKRA, PTS, SGCE, THAP1, TOR1A

Gene list: Familial Dystonia
